Organism: Mus musculus
Source: miEAA, miRTarBase mature

microRNAs (2):
mmu-miR-124-3p, mmu-miR-471-5p

microRNA set: Ptpn14
